# positive regulation of extracellular matrix constituent secretion

Organism: Mus musculus
Source: Gene Ontology annotations
Aspect: biological process
Evidence codes: IBA biological aspect of ancestor; IEA electronic annotation; IMP mutant phenotype; ISO sequence orthology; ISS sequence or structural similarity

Any process that increases the rate, frequency, or extent of the controlled release of molecules that form the extracellular matrix, including carbohydrates and glycoproteins by a cell or a group of cells.

Genes annotated directly (5):
- Agt (angiotensinogen): involved in, ISO
- Bmp2 (bone morphogenetic protein 2): involved in, IMP (part of cardiac jelly development; occurs in atrioventricular canal) PMID:16730346
- Cpb2 (carboxypeptidase B2): involved in, ISO
- Ier3ip1 (immediate early response 3 interacting protein 1): involved in, ISS; IBA; IEA; ISO
- Rgcc (regulator of cell cycle): acts upstream of, ISO

Identifier: GO:0003331
Parent terms: is a regulation of extracellular matrix constituent secretion; is a positive regulation of extracellular matrix organization; is a positive regulation of secretion by cell
Regulates: positively regulates extracellular matrix constituent secretion
